# extrahepatic cholestasis

Organism: Xenopus laevis
Source: Alliance of Genome Resources disease annotations
Evidence codes: IEA electronic annotation

A cholestasis resulting from causes located in bile ducts outside the liver.

Associated genes (2):
- nr1h4.L (nuclear receptor subfamily 1 group H member 4 L homeolog): implicated via orthology, IEA based on NR1H4 (Hsa)
- nr1h4.S (nuclear receptor subfamily 1 group H member 4 S homeolog): implicated via orthology, IEA based on NR1H4 (Hsa)

Identifier: DOID:13619
Synonyms: extrahepatic bile duct obstruction; extrahepatic biliary stasis; extrahepatic obstructive biliary disease
Parent terms: is a cholestasis
